Organism: Bos taurus
Source: Gene Ontology annotations
Aspect: biological process
Evidence codes: IBA biological aspect of ancestor; IEA electronic annotation

Genes annotated directly (2):
- VPS54 (VPS54 subunit of GARP complex): involved in, IEA
- HAPLN4 (hyaluronan and proteoglycan link protein 4): involved in, IEA

Genes annotated directly: involved in, IBA (14):
GABRR3, GABRB2, GABRR2, GABRA6, GABRA5, GABRB1, GABRA1, GABRG1, GABRQ, GABRP, GABRA4, GABRA2, GABRA3, GABRG2

GO term: synaptic transmission, GABAergic
The vesicular release of gamma-aminobutyric acid (GABA). from a presynapse, across a chemical synapse, the subsequent activation of GABA receptors at the postsynapse of a target cell (neuron, muscle, or secretory cell) and the effects of this activation on the postsynaptic membrane potential and ionic composition of the postsynaptic cytosol. This process encompasses both spontaneous and evoked release of neurotransmitter and all parts of synaptic vesicle exocytosis. Evoked transmission starts with the arrival of an action potential at the presynapse.
Identifier: GO:0051932
Synonyms: GABAergic synaptic transmission; synaptic transmission, GABA mediated; synaptic transmission, gamma-aminobutyric acid mediated; synaptic transmission, gamma-aminobutyric acid-ergic
Parent terms: is a chemical synaptic transmission
